Organism: Homo sapiens
Source: ChEA3 tissue library, lung
Content: genes co-expressed with the factor in samples of this tissue

Co-expressed genes (300):
CYP27A1, SNX10, PLBD1, STX11, ARRDC4, ABCG1, RNF13, CXCL16, STAC, ENPP4, MARCO, FAM89A, MS4A4A, IRF8, THBD, CYRIA, FBP1, FGR, PLEKHO2, C1QA, CD300LF, HCK, PILRA, HLA-DRA, RAB20,
GLUL, ADPRH, C3AR1, ATP6V1B2, FIG4, CD86, PLIN2, CD68, SLC31A2, WI2-1896O14.1, FCGRT, IL3RA, OTUD1, PLEKHB2, VSIG4, CTSS, RMDN3, NLRC4, ALDH2, PPT1, RNF144B, OSBPL11, C1QB, DPEP2, CCR1,
MS4A7, PIK3AP1, IRF5, CTSD, SECTM1, LPL, ALAS1, TREM1, SERPING1, RPS6KA1, SOAT1, CSGALNACT2, GRN, RRAGD, OSCAR, CD300C, PSAP, LYN, FABP4, SLC49A3, ALOX5, SOWAHD, HEXB, BHLHE41, THEMIS2,
RNF38, MAN2B1, IFNGR2, GLIPR2, OLR1, SYK, LY86, RNF130, CLIC2, FCGR3A, IFI30, ADTRP, ATP6V1A, C1orf162, SDC2, USP12, HLA-DPA1, GGA2, PPARG, CAPG, ASAH1, MAN1A1, NCF2, SLC11A1, EMILIN2,
STAT5A, MCOLN1, AOC3, GRB2, GPR137B, STX12, FEM1C, FCER1G, TMBIM1, HK2, NCF1C, DRAM2, GUSB, NR1H3, RIPK2, CCRL2, SIRPB1, PTAFR, PTPRO, TPP1, MGAT1, DDO, LAPTM5, HLA-DMA, ATP6AP1,
CREG1, RHOA, ABHD5, LRRC25, FDX1, ARL8B, HK3, CD40, SLAMF8, STK40, IL10RB, MAP3K8, SLC2A3, TCN2, ZMYND15, PRKCD, HBP1, NCF1, PLEKHF2, ITM2B, RAB8B, LMBRD1, C20orf202, YWHAH, GPD1,
ACSL1, GPA33, HLA-DQB1, SMAD7, SCPEP1, STOM, ADA2, TMEM167B, SNX2, CLEC12A, HLA-DRB1, MMP19, C8B, FAR2, FBXL3, FLVCR2, CNDP2, HLA-DMB, GNA13, MCEMP1, FABP3, NFIL3, CAT, LTA4H, KLF3,
SLC27A3, TMEM38B, LIPA, MYD88, PCOLCE2, CD274, CD4, C2, IFNGR1, HECA, TYROBP, HLA-E, CD5L, BTK, ZNF25, TLR1, NOD2, BACH1, ALDH1A2, PRSS36, GCHFR, LAMP2, ACOT4, CTBS, MANBA,
SPI1, RETREG1, CD163, FGD5, FABP5, SLC43A3, CD80, TRPV2, SERINC1, TBXAS1, HLA-DPB1, PNRC2, MSR1, CREBL2, ALOX5AP, CMTM6, RNF146, CD74, CYBB, UBE2E2, SLCO2B1, TNFSF13, GNAI2, AP5B1, PAPSS1,
ERP44, DENND5A, TNNI2, CD300A, C1QC, CTSO, LYZ, MOB3B, LDHD, ACKR3, TXNIP, CMKLR1, TMEM150B, KCNA3, NHLRC3, ITGAM, SERPINA1, CCNG2, SIGLEC9, HBEGF, TREM2, YPEL2, CREBRF, PELI1, CD53,
RETN, SLC6A12, P2RX7, NCF4, TESK2, MRC1, CYTH1, MKRN1, LYSET, ADIPOR1, CD83, CNOT8, DHDH, STXBP2, CTSB, N4BP2L1, LILRB3, OPN3, ARL11, UBE2J1, GNA15, OASL, RBP4, KLF10, CD14,
RNASE6, NAGA, HLA-DRB3, CD302, EIF1B, PIK3R5, RNASET2, SH2B3, CEACAM21, IL27, DUSP1, PLA2G15, B3GNT2, HNMT, MAFB, RAB6A, EHD4, LAIR1, CD36, CCL18, SDCBP, TMEM86A, TFEC, PIM3, ETS2

Transcription factor: KLF11 (KLF transcription factor 11)
